GO term: intracellular pH reduction
Species: Homo sapiens
Database: Gene Ontology annotations
Description: Any process that reduces the internal pH of a cell, corresponding to an increase in hydrogen ion concentration.
Identifier: GO:0051452
Synonyms: cell pH reduction; cellular acidification; reduction of cellular pH; reduction of pH in cell
Parent terms: is a regulation of intracellular pH
Child terms with annotated genes: vacuolar acidification (37); endosomal lumen acidification (13); Golgi lumen acidification (13); phagosome acidification (6)
Aspect: biological process
Evidence codes: IBA biological aspect of ancestor; IDA direct assay; IEA electronic annotation; IMP mutant phenotype; NAS non-traceable author statement

Genes annotated directly (17):
- ATP6V1A (ATPase H+ transporting V1 subunit A): involved in, NAS PMID:32001091
- ATP6AP2 (ATPase H+ transporting accessory protein 2): involved in, NAS PMID:32001091
- ATP6V1D (ATPase H+ transporting V1 subunit D): involved in, NAS PMID:32001091
- ATP6AP1 (ATPase H+ transporting accessory protein 1): involved in, NAS PMID:32001091
- AVP (arginine vasopressin): involved in, IEA
- ATP6V0A4 (ATPase H+ transporting V0 subunit a4): involved in, NAS PMID:32001091
- TPCN2 (two pore segment channel 2): involved in, IDA (occurs in melanosome) PMID:27140606; IEA
- AVPR1A (arginine vasopressin receptor 1A): involved in, IEA
- GPHRA (golgi pH regulator A): involved in, IDA PMID:18794847; IBA
- ATP6V0B (ATPase H+ transporting V0 subunit b): involved in, NAS PMID:32001091
- RNASEK (ribonuclease K): involved in, NAS PMID:32001091
- SLC12A5 (solute carrier family 12 member 5): involved in, IEA
- ATP6V0C (ATPase H+ transporting V0 subunit c): involved in, NAS PMID:32001091
- GPHRB (golgi pH regulator B): involved in, IBA
- ATP6V1F (ATPase H+ transporting V1 subunit F): involved in, NAS PMID:32001091
- ATP6V1H (ATPase H+ transporting V1 subunit H): involved in, NAS PMID:32001091
- TMEM87A (transmembrane protein 87A): involved in, IMP PMID:38992057

Complexes and other annotated entities (1):
- Vacuolar proton translocating ATPase complex, ATP6V0A4 variant: involved in, NAS PMID:32001091

Further genes annotated to more specific terms (38):
VMA22, ATP6V1B2, ATP6V0D1, SLC4A7, LAMP2, ROGDI, TMEM9, ATP6V0D2, RAB38, CLN3, UBE3A, SNAPIN, GRN, CREG1, DMXL1, TCIRG1, SLAMF8, CLN5, PPT1, SLC11A1, DMXL2, SLC9A8, ATP6V0E1, VMA21, VMA12,
ATP6V0E2, ATP6V0A2, SLC9A7, CLCN3, WDR7, LAMP1, ATP6V1B1, FASLG, RAB7A, RAB39A, RAB20, CLN6, ATP6V0A1
